Set: PMC2925066__F1
Species: Homo sapiens
Database: Harmonizome dataset PFOCR Pathway Figure Associations 2023
Description: Major Apoptotic pathways (Pathway Figure Optical Character Recognition, )
Study: PMC2925066
Link: https://pfocr.wikipathways.org/figures/PMC2925066__F1.html
Set type: pathway

Genes (8):
APAF1, BAX, BID, DIABLO, ENDOG, FADD, FAS, HTRA2
